Gq/11-coupled serotonin receptor activity
Homo sapiens, Gene Ontology annotations

Combining with serotonin and transmitting the signal across the membrane by activation of the Gq/11 subunit of an associated cytoplasmic heterotrimeric G protein complex. The Gq/11 subunit subsequently activates phospholipase C and results in an increase in inositol triphosphate (IP3) levels.

Identifier: GO:0001587
Synonyms: serotonin receptor activity, coupled via Gq/11
Parent terms: is a G protein-coupled serotonin receptor activity
Aspect: molecular function
Evidence codes: IDA direct assay; IEA electronic annotation

Genes annotated directly (3):
- HTR2A (5-hydroxytryptamine receptor 2A): enables, IDA PMID:18703043; IDA PMID:35084960; IEA
- HTR2B (5-hydroxytryptamine receptor 2B): enables, IDA PMID:18703043; IDA PMID:30127358; IDA PMID:36087581
- HTR2C (5-hydroxytryptamine receptor 2C): enables, IDA PMID:18703043; IDA PMID:29398112; IEA
